decreased blood urea nitrogen level
Mus musculus, Mouse Genome Informatics, Mammalian Phenotype annotations of single-gene genotypes

low circulating concentration of nitrogen, in the form of urea; commonly used to measure renal function

Identifier: MP:0005566
Synonyms: decreased BUN; reduced blood urea nitrogen level; reduced BUN
Parent terms: is a abnormal blood urea nitrogen level; is a decreased circulating urea level

Genes whose perturbation gives this phenotype (97):
- Abcg2 (ATP binding cassette subfamily G member 2 (Junior blood group)): Abcg2<tm1.1(KOMP)Vlcg>/Abcg2<tm1.1(KOMP)Vlcg>
- Acss2 (acyl-CoA synthetase short-chain family member 2): Acss2<em22Gpt>/Acss2<em22Gpt> PMID:38515158
- Adss2 (adenylosuccinate synthase 2): Adss2<tm1b(EUCOMM)Wtsi>/Adss2<+>
- Aif1 (allograft inflammatory factor 1): Aif1<tm1.1(KOMP)Wtsi>/Aif1<tm1.1(KOMP)Wtsi>
- Apbb1ip (amyloid beta precursor protein binding family B member 1 interacting protein): Apbb1ip<em1(IMPC)Ccpcz>/Apbb1ip<em1(IMPC)Ccpcz>
- Atp13a3 (ATPase type 13A3): Atp13a3<em1(IMPC)J>/Atp13a3<em1(IMPC)J>
- Bag3 (BCL2-associated athanogene 3): Bag3<tm1b(EUCOMM)Hmgu>/Bag3<+>
- Bdkrb2 (bradykinin receptor, beta 2): Bdkrb2<tm1Jfh>/Bdkrb2<tm1Jfh> PMID:17452647
- Bhmt (betaine-homocysteine methyltransferase): Bhmt<tm1b(EUCOMM)Hmgu>/Bhmt<tm1b(EUCOMM)Hmgu>
- C1qa (complement component 1, q subcomponent, alpha polypeptide): C1qa<tm1b(EUCOMM)Wtsi>/C1qa<tm1b(EUCOMM)Wtsi>
- Camsap3 (calmodulin regulated spectrin-associated protein family, member 3): Camsap3<tm1a(EUCOMM)Wtsi>/Camsap3<tm1a(EUCOMM)Wtsi>
- Casc3 (exon junction complex subunit): Casc3<tm1.1(KOMP)Vlcg>/Casc3<+>
- Cd209a (CD209a antigen): Cd209a<tm1.1Cfg>/Cd209a<tm1.1Cfg> PMID:23118208
- Cd44 (CD44 antigen): Cd44<tm1Mak>/Cd44<tm1Mak> PMID:15901765
- Cenpo (centromere protein O): Cenpo<tm1b(KOMP)Mbp>/Cenpo<+>
- Cldn13 (claudin 13): Cldn13<tm1.1(KOMP)Vlcg>/Cldn13<tm1.1(KOMP)Vlcg>
- Cnbp (cellular nucleic acid binding protein): Cnbp<tm1b(KOMP)Wtsi>/Cnbp<+>
- Col1a2 (collagen, type I, alpha 2): Col1a2<tm1b(EUCOMM)Wtsi>/Col1a2<tm1b(EUCOMM)Wtsi>
- Cops7a (COP9 signalosome subunit 7A): Cops7a<tm1b(KOMP)Mbp>/Cops7a<tm1b(KOMP)Mbp>
- Cxcr3 (C-X-C motif chemokine receptor 3): Cxcr3<tm1Raks>/Cxcr3<tm1Raks> PMID:19734217
- Cyba (cytochrome b-245, alpha polypeptide): Cyba<tm1a(EUCOMM)Wtsi>/Cyba<tm1a(EUCOMM)Wtsi>
- Cyp4b1 (cytochrome P450, family 4, subfamily b, polypeptide 1): Cyp4b1<tm1b(KOMP)Wtsi>/Cyp4b1<tm1b(KOMP)Wtsi>
- Cyp7a1 (cytochrome P450, family 7, subfamily a, polypeptide 1): Cyp7a1<tm1b(EUCOMM)Wtsi>/Cyp7a1<tm1b(EUCOMM)Wtsi>
- Ddr2 (discoidin domain receptor family, member 2): Ddr2<slie>/Ddr2<slie> PMID:18483174
- Deup1 (deuterosome assembly protein 1): Deup1<tm1.1(KOMP)Vlcg>/Deup1<tm1.1(KOMP)Vlcg>
- Dgkh (diacylglycerol kinase, eta): Dgkh<em1(IMPC)J>/Dgkh<em1(IMPC)J>
- Dmp1 (dentin matrix protein 1): Dmp1<tm1.1(KOMP)Vlcg>/Dmp1<tm1.1(KOMP)Vlcg>
- Dnase1 (deoxyribonuclease I): Dnase1<tm1Tmo>/Dnase1<tm1Tmo> PMID:15647342
- Dnase1l2 (deoxyribonuclease 1-like 2): Dnase1l2<em1(IMPC)J>/Dnase1l2<em1(IMPC)J>
- Dyrk1b (dual-specificity tyrosine phosphorylation regulated kinase 1b): Dyrk1b<tm1b(EUCOMM)Wtsi>/Dyrk1b<+>
- Ehmt1 (euchromatic histone methyltransferase 1): Ehmt1<tm1b(EUCOMM)Hmgu>/Ehmt1<+>
- Eif4a2 (eukaryotic translation initiation factor 4A2): Eif4a2<em1(IMPC)J>/Eif4a2<em1(IMPC)J>
- Enc1 (ectodermal-neural cortex 1): Enc1<tm1a(EUCOMM)Wtsi>/Enc1<tm1a(EUCOMM)Wtsi>
- Evc2 (EvC ciliary complex subunit 2): Evc2<em1(IMPC)Mbp>/Evc2<em1(IMPC)Mbp>
- Fam110b (family with sequence similarity 110, member B): Fam110b<tm1a(EUCOMM)Wtsi>/Fam110b<+>
- Fam117b (family with sequence similarity 117, member B): Fam117b<tm1a(EUCOMM)Wtsi>/Fam117b<tm1a(EUCOMM)Wtsi>
- Fbxo10 (F-box protein 10): Fbxo10<tm1b(KOMP)Wtsi>/Fbxo10<tm1b(KOMP)Wtsi>
- Gnb2 (guanine nucleotide binding protein (G protein), beta 2): Gnb2<em1(IMPC)J>/Gnb2<em1(IMPC)J>
- Gpc4 (glypican 4): Gpc4<tm2b(EUCOMM)Wtsi>/Y
- Grhl3 (grainyhead like transcription factor 3): Grhl3<tm1a(EUCOMM)Wtsi>/Grhl3<+>
- Gstcd (glutathione S-transferase, C-terminal domain containing): Gstcd<tm1b(EUCOMM)Wtsi>/Gstcd<tm1b(EUCOMM)Wtsi>
- Hipk4 (homeodomain interacting protein kinase 4): Hipk4<tm1b(KOMP)Mbp>/Hipk4<tm1b(KOMP)Mbp>
- Il10ra (interleukin 10 receptor, alpha): Il10ra<tm1b(KOMP)Wtsi>/Il10ra<tm1b(KOMP)Wtsi>
- Il1r1 (interleukin 1 receptor, type I): Il1r1<tm1Imx>/Il1r1<tm1Imx> PMID:9555664
- Il2ra (interleukin 2 receptor, alpha chain): Il2ra<tm1b(EUCOMM)Wtsi>/Il2ra<tm1b(EUCOMM)Wtsi>
- Kcnd3 (potassium voltage-gated channel, Shal-related family, member 3): Kcnd3<em1(IMPC)J>/Kcnd3<em1(IMPC)J>
- Kif1b (kinesin family member 1B): Kif1b<tm1b(KOMP)Wtsi>/Kif1b<+>
- Liat1 (ligand of ATE1): Liat1<tm1.1(KOMP)Vlcg>/Liat1<tm1.1(KOMP)Vlcg>
- Man2a1 (mannosidase 2, alpha 1): Man2a1<em1(IMPC)Hmgu>/Man2a1<em1(IMPC)Hmgu>
- Mep1b (meprin 1 beta): Mep1b<tm1Bond>/Mep1b<tm1Bond> PMID:18172000
- Mettl5 (methyltransferase 5, N6-adenosine): Mettl5<em1(IMPC)Hmgu>/Mettl5<+>
- Mib2 (mindbomb E3 ubiquitin protein ligase 2): Mib2<tm1a(EUCOMM)Wtsi>/Mib2<tm1a(EUCOMM)Wtsi>
- Micos13 (mitochondrial contact site and cristae organizing system subunit 13): Micos13<tm1.1(KOMP)Vlcg>/Micos13<+>
- mt-Tl1 (tRNA leucine 1, mitochondrial): mt-Tl1<m1Jiha> PMID:35998911
- Mtor (mechanistic target of rapamycin kinase): Mtor<tm1a(EUCOMM)Wtsi>/Mtor<+>
- Naalad2 (N-acetylated alpha-linked acidic dipeptidase 2): Naalad2<em1(IMPC)J>/Naalad2<em1(IMPC)J>
- Neil2 (nei like 2 (E. coli)): Neil2<em1(IMPC)J>/Neil2<em1(IMPC)J>
- Nmur1 (neuromedin U receptor 1): Nmur1<tm1.1(KOMP)Vlcg>/Nmur1<tm1.1(KOMP)Vlcg>
- Nol9 (nucleolar protein 9): Nol9<em1(IMPC)J>/Nol9<+>
- Pbx3 (pre B cell leukemia homeobox 3): Pbx3<tm1b(EUCOMM)Wtsi>/Pbx3<+>
- Pde1a (phosphodiesterase 1A, calmodulin-dependent): Pde1a<em1(IMPC)H>/Pde1a<em1(IMPC)H>
- Peak1 (pseudopodium-enriched atypical kinase 1): Peak1<em1(IMPC)J>/Peak1<em1(IMPC)J>
- Pfkfb2 (6-phosphofructo-2-kinase/fructose-2,6-biphosphatase 2): Pfkfb2<tm1.2Dap>/Pfkfb2<tm1.2Dap> PMID:32884050
- Pip4k2c (phosphatidylinositol-5-phosphate 4-kinase, type II, gamma): Pip4k2c<tm1b(KOMP)Wtsi>/Pip4k2c<tm1b(KOMP)Wtsi> PMID:27313209
- Pla2g7 (phospholipase A2, group VII (platelet-activating factor acetylhydrolase, plasma)): Pla2g7<em1(IMPC)J>/Pla2g7<em1(IMPC)J>
- Ppp6c (protein phosphatase 6, catalytic subunit): Ppp6c<tm1b(EUCOMM)Hmgu>/Ppp6c<+>
- Psat1 (phosphoserine aminotransferase 1): Psat1<tm1a(KOMP)Wtsi>/Psat1<+>
- Rab36 (RAB36, member RAS oncogene family): Rab36<tm1b(KOMP)Wtsi>/Rab36<tm1b(KOMP)Wtsi>
- Rapgef3 (Rap guanine nucleotide exchange factor (GEF) 3): Rapgef3<tm1Skc>/Rapgef3<tm1Skc> PMID:23825225
- Rcn1 (reticulocalbin 1): Rcn1<tm1b(EUCOMM)Hmgu>/Rcn1<tm1b(EUCOMM)Hmgu>
- Rev3l (REV3 like, DNA directed polymerase zeta catalytic subunit): Rev3l<tm1b(EUCOMM)Hmgu>/Rev3l<+>
- Rsad1 (radical S-adenosyl methionine domain containing 1): Rsad1<tm1.1(KOMP)Vlcg>/Rsad1<+>
- S2bpcox16 (synaptojanin 2 binding protein Cox16 readthrough): S2bpcox16<em1(IMPC)J>/S2bpcox16<em1(IMPC)J>
- Scaper (S phase cyclin A-associated protein in the ER): Scaper<tm1b(EUCOMM)Hmgu>/Scaper<tm1b(EUCOMM)Hmgu>
- Serpina3k (serine (or cysteine) peptidase inhibitor, clade A, member 3K): Serpina3k<em1(IMPC)J>/Serpina3k<em1(IMPC)J> PMID:37175519
- Sik3 (SIK family kinase 3): Sik3<tm1a(EUCOMM)Hmgu>/Sik3<tm1a(EUCOMM)Hmgu>
- Sirpa (signal-regulatory protein alpha): Sirpa<tm1b(EUCOMM)Hmgu>/Sirpa<tm1b(EUCOMM)Hmgu>
- Slc14a2 (solute carrier family 14 (urea transporter), member 2): Slc14a2<tm1Raf>/Slc14a2<tm1Raf> PMID:15829709
- Slc25a1 (solute carrier family 25 (mitochondrial carrier, citrate transporter), member 1): Slc25a1<em1(IMPC)Kmpc>/Slc25a1<+>
- Slc6a20b (solute carrier family 6 (neurotransmitter transporter), member 20B): Slc6a20b<em1(IMPC)J>/Slc6a20b<em1(IMPC)J>
- Smad3 (SMAD family member 3): Smad3<tm1Par>/Smad3<tm1Par> PMID:21525133; Smad3<tm1Sche>/Smad3<tm1Sche> PMID:17804483
- Spink12 (serine peptidase inhibitor, Kazal type 12): Spink12<em1(IMPC)J>/Spink12<em1(IMPC)J>
- Spsb2 (splA/ryanodine receptor domain and SOCS box containing 2): Spsb2<tm1Nch>/Spsb2<tm1Nch> PMID:15964819; Spsb2<tm1Nch>/Spsb2<+> PMID:15964819
- Stk32c (serine/threonine kinase 32C): Stk32c<tm2b(KOMP)Wtsi>/Stk32c<tm2b(KOMP)Wtsi>
- Stxbp4 (syntaxin binding protein 4): Stxbp4<tm1a(EUCOMM)Wtsi>/Stxbp4<tm1a(EUCOMM)Wtsi>
- Syk (spleen tyrosine kinase): Syk<tm2.1(ZAP70)Fkfr>/Syk<tm2.1(ZAP70)Fkfr> PMID:22728826
- Tardbp (TAR DNA binding protein): Tardbp<tm1b(EUCOMM)Wtsi>/Tardbp<+>
- Tatdn3 (TatD DNase domain containing 3): Tatdn3<tm1a(EUCOMM)Wtsi>/Tatdn3<tm1a(EUCOMM)Wtsi>
- Tbr1 (T-box brain transcription factor 1): Tbr1<tm1.1(KOMP)Mbp>/Tbr1<+>
- Tmem72 (transmembrane protein 72): Tmem72<tm1b(KOMP)Wtsi>/Tmem72<tm1b(KOMP)Wtsi>
- Tnxb (tenascin XB): Tnxb<tm1b(EUCOMM)Hmgu>/Tnxb<tm1b(EUCOMM)Hmgu>
- Ubap2 (ubiquitin-associated protein 2): Ubap2<em1(IMPC)J>/Ubap2<em1(IMPC)J>
- Ubr1 (ubiquitin protein ligase E3 component n-recognin 1): Ubr1<tm1Avar>/Ubr1<tm1Avar> PMID:11689692
- Usp21 (ubiquitin specific peptidase 21): Usp21<tm1a(EUCOMM)Wtsi>/Usp21<tm1a(EUCOMM)Wtsi>
- Vsig8 (V-set and immunoglobulin domain containing 8): Vsig8<tm1.1(KOMP)Mbp>/Vsig8<tm1.1(KOMP)Mbp>
- Wdr83 (WD repeat domain containing 83): Wdr83<tm1Guwo>/Wdr83<+> PMID:19726548
- Ywhab (tyrosine 3-monooxygenase/tryptophan 5-monooxygenase activation protein, beta polypeptide): Ywhab<tm1b(EUCOMM)Hmgu>/Ywhab<tm1b(EUCOMM)Hmgu>
